polyamine transmembrane transporter activity
Macaca mulatta, Gene Ontology annotations

Enables the transfer of polyamines, organic compounds containing two or more amino groups, from one side of a membrane to the other.

Identifier: GO:0015203
Parent terms: is a transmembrane transporter activity
Child terms with annotated genes: polyamine:proton antiporter activity (1); ABC-type polyamine transporter activity (2); putrescine transmembrane transporter activity (4); spermidine transmembrane transporter activity (3)
Aspect: molecular function
Evidence codes: IBA biological aspect of ancestor; IEA electronic annotation

Genes annotated directly (5):
- ATP13A2 (ATPase cation transporting 13A2): enables, IBA; IEA
- ATP13A3 (ATPase 13A3): enables, IBA
- ATP13A4 (ATPase 13A4): enables, IBA
- ATP13A5 (ATPase 13A5): enables, IBA
- SLC45A4 (solute carrier family 45 member 4): enables, IEA

Further genes annotated to more specific terms (6):
POU2F2, SLC18B1, SLC22A1, SLC22A16, SLC22A2, SLC47A1
